GO term: glucokinase activity
Species: Caenorhabditis elegans
Database: Gene Ontology annotations
Description: Catalysis of the reaction: ATP + D-glucose = ADP + D-glucose-6-phosphate.
Identifier: GO:0004340
Parent terms: is a hexokinase activity
Aspect: molecular function
Evidence codes: IBA biological aspect of ancestor; IEA electronic annotation

Genes annotated directly (3):
- hxk-1 (Phosphotransferase): enables, IBA; IEA
- hxk-3 (Phosphotransferase): enables, IBA
- hxk-2 (Phosphotransferase): enables, IBA; IEA
